Organism: Homo sapiens
Source: TISSUES (Jensen lab), knowledge channel; confidence from 1 to 5
Aspect: BrendaTissueOBO

Genes annotated directly: confidence 4, UniProtKB-RC (18):
- UCK2 (uridine-cytidine kinase 2)
- CDC123
- PSMD2 (proteasome 26S subunit ubiquitin receptor, non-ATPase 2)
- FSD1 (fibronectin type III and SPRY domain containing 1)
- P3H3 (prolyl 3-hydroxylase 3)
- HSPG2 (heparan sulfate proteoglycan 2)
- SSX1 (SSX family member 1)
- GDF15 (growth differentiation factor 15)
- VEGFB (vascular endothelial growth factor B)
- STC1 (stanniocalcin 1)
- ARHGAP1 (Rho GTPase activating protein 1)
- MMP9 (matrix metallopeptidase 9)
- AJAP1 (adherens junctions associated protein 1)
- LAMC2 (laminin subunit gamma 2)
- NRAS (NRAS proto-oncogene, GTPase)
- NEDD8 (NEDD8 ubiquitin like modifier)
- SSX3 (SSX family member 3)
- HESX1 (HESX homeobox 1)

Term: fibroblastoma cell
A cell of a tumor arising from fibroblasts, divided into fibromas and fibrosarcomas.
Identifier: BTO:0001622
Child terms with annotated genes: fibrosarcoma cell (18)
